GO term: actin severing activator activity
Species: Mus musculus
Database: Gene Ontology annotations
Description: Binds to and increases the activity of a actin severing protein.
Identifier: GO:0000513
Parent terms: is a molecular function activator activity
Aspect: molecular function
Evidence codes: IMP mutant phenotype

Genes annotated directly (1):
- Wdr1 (WD repeat domain 1): enables, IMP PMID:25915128
